TG(20:1(11Z)/22:1(13Z)/22:5(4Z,7Z,10Z,13Z,16Z))
Homo sapiens, Harmonizome dataset HMDB Metabolites of Enzymes

Link: http://www.hmdb.ca/metabolites/HMDB50558
Set type: metabolite
Association: protein-metabolite associations by manual literature curation
Measurement: association by literature curation

Genes (34):
- APOA1 (apolipoprotein A1)
- APOA4 (apolipoprotein A4)
- APOA5 (apolipoprotein A5)
- APOB (apolipoprotein B)
- APOC3 (apolipoprotein C3)
- APOE (apolipoprotein E)
- CD36 (CD36 molecule (CD36 blood group))
- CEL (carboxyl ester lipase)
- CES1 (carboxylesterase 1)
- CETP (cholesteryl ester transfer protein)
- CPT1A (carnitine palmitoyltransferase 1A)
- CPT1B (carnitine palmitoyltransferase 1B)
- CPT2 (carnitine palmitoyltransferase 2)
- DGAT1 (diacylglycerol O-acyltransferase 1)
- DGAT2 (diacylglycerol O-acyltransferase 2)
- LIPA (lipase A, lysosomal acid type)
- LIPC (lipase C, hepatic type)
- LIPE (lipase E, hormone sensitive type)
- LIPF (lipase F, gastric type)
- LIPG (lipase G, endothelial type)
- LPL (lipoprotein lipase)
- MGLL (monoglyceride lipase)
- MOGAT1 (monoacylglycerol O-acyltransferase 1)
- MOGAT2 (monoacylglycerol O-acyltransferase 2)
- MOGAT3 (monoacylglycerol O-acyltransferase 3)
- MTTP (microsomal triglyceride transfer protein)
- P4HB (prolyl 4-hydroxylase subunit beta)
- PLB1 (phospholipase B1)
- PNLIP (pancreatic lipase)
- PNLIPRP1 (pancreatic lipase related protein 1)
- PNLIPRP2 (pancreatic lipase related protein 2 (gene/pseudogene))
- PNPLA3 (patatin like domain 3, 1-acylglycerol-3-phosphate O-acyltransferase)
- PNPLA4 (patatin like domain 4, phospholipase and triacylglycerol lipase)
- SLC27A1 (solute carrier family 27 member 1)
